# B.alp

Organism: Caenorhabditis elegans
Source: Alliance of Genome Resources curated wild-type expression

post-embryonic cell of pedigree B.alp

Genes expressed here (1):
- lin-29 (C2H2-type domain-containing protein;Zinc finger transcription factor lin-29): (Nematoda Life Stage, immunohistochemistry) PMID:9986728

Identifier: WBbt:0007054
Parent terms: is a post-embryonic cell
